Gene list: muscle organ morphogenesis (GO:0048644)
Species: Caenorhabditis elegans
Database: WormEnrichr library GO Biological Process AutoRIF Predicted zscore
Set type: genes predicted for the term from their co-expression with genes already linked to it

Genes (200):
eps-8, unc-6, lin-17, ttx-1, K02G10.5, F14B8.5, frm-2, nep-16, F54E4.3, F42C5.9, mca-2, gid-2, unc-53, madd-2, unc-36, sma-9, W05F2.4, unc-115, dre-1, dyc-1, cest-16, C01B10.11, T13C2.3, gei-15, unc-82,
dys-1, hex-2, nid-1, jmjd-3.1, ZK287.1, clc-6, unc-44, unc-43, cdh-1, egl-30, F13D2.1, mlk-1, dnbp-1, T19C4.1, plc-1, sdpn-1, deb-1, fln-2, syg-1, set-18, exc-5, ltd-1, tsp-14, ptr-1, F42H10.3,
mrp-1, plx-2, dep-1, stn-1, dlk-1, nep-21, C05C8.7, apl-1, inx-15, frm-5.1, set-30, nhr-3, tag-278, egal-1, fhod-1, vab-19, C34F6.10, sem-4, jac-1, rig-1, inx-12, ncam-1, fdgt-1, zoo-1, uig-1,
vab-3, clc-8, unc-70, pitp-1, C11E4.6, tag-343, inx-13, ifp-1, wdr-62, ptp-3, pat-2, spv-1, F21C10.7, gly-6, tmem-24, F33G12.6, rpm-1, Y64G10A.7, ikb-1, unc-83, spc-1, tnt-3, unc-95, syg-2, wrk-1,
asd-2, F54D1.6, nrfl-1, klp-3, egl-19, nhl-1, blmp-1, stn-2, jph-1, acy-3, klc-2, hlb-1, W03G11.4, egl-15, T13H5.1, agr-1, bam-2, sup-37, cor-1, sup-12, gei-1, fut-8, shn-1, cdh-9, oac-46,
rga-5, B0198.3, K09F5.6, nlr-1, R03H10.2, C05D10.4, trpa-1, lron-3, T23F2.2, lin-2, rgl-1, magu-4, T19B10.5, acy-1, unc-52, sorb-1, F07A11.4, gldi-7, alp-1, F32B5.7, pat-4, mxt-1, rsf-1, ctg-2, tmc-2,
rrc-1, mig-6, exc-7, ncx-2, pry-1, F10G8.8, hpo-28, pan-1, unc-73, ZC190.4, slo-1, prmn-1, F43B10.1, ifb-1, hum-6, ddr-2, cdh-3, ptp-1, rig-3, kin-29, eff-1, vab-10, sfxn-5, atgp-1, tns-1,
unc-96, egl-44, hum-4, inx-1, frm-3, ZC247.2, T28D6.4, lntl-1, bicd-1, soc-2, gldi-9, unc-112, inx-5, F11E6.8, subs-4, F11D5.1, efn-2, W01C8.5, unc-68, F25F8.1, C02B10.3, K10D3.4, igcm-1, syd-2, ldb-1
